Phenotype: decreased pseudohyphal growth
Species: Schizosaccharomyces pombe
Database: PomBase single-locus phenotype annotations
Description: A cellular process phenotype in which the occurrence of pseudohyphal growth is decreased.
Identifier: FYPO:0000552
Synonyms: reduced pseudohyphal growth
Parent terms: is a abnormal pseudohyphal growth

Genes whose perturbation gives this phenotype (8):
- git11 (heterotrimeric G protein gamma subunit Git11): git11delta (deletion, Other) PMID:19542312
- cyr1 (adenylate cyclase): cyr1delta (deletion, Other) PMID:19542312
- mbx2 (MADS-box transcription factor): mbx2delta (deletion, cell growth assay) PMID:22180499
- gsf2 (protein Gsf2): gsf2delta (deletion, cell growth assay) PMID:22180499
- git3 (G-protein-coupled receptor Git3): git3delta (deletion, Other) PMID:19542312
- git5 (G protein beta subunit Git5): git5delta (deletion, Other) PMID:19542312
- pka1 (cAMP-dependent protein kinase catalytic subunit Pka1): pka1delta (deletion, Other) PMID:19542312
- gpa2 (heterotrimeric G protein alpha-2 subunit Gpa2): gpa2delta (deletion, Other) PMID:19542312
